microRNA set: GO0060996 dendritic spine development
Species: Homo sapiens
Database: miEAA, miRWalk GO mature

microRNAs (11):
- hsa-miR-125a-5p
- hsa-miR-186-5p
- hsa-miR-191-5p
- hsa-miR-214-3p
- hsa-miR-30a-5p
- hsa-miR-34a-5p
- hsa-miR-375-3p
- hsa-miR-378a-3p
- hsa-miR-7-5p
- hsa-miR-92a-3p
- hsa-miR-98-5p
